# UBP1 (upstream binding protein 1)

Organism: Homo sapiens
Source: ChEA3 tissue library, liver
Content: genes co-expressed with the factor in samples of this tissue

Co-expressed genes (300):
RAD23B, DDX42, PCYT1A, AP1G1, IPO8, ZFP91, SYNCRIP, HNRNPA3, GXYLT1, PAPOLA, TMEM131, PURB, PUM2, FOXJ3, FBXO11, TATDN2, SEC63, KPNA1, SMG7, EPB41L2, ZNF664, RANBP9, ZKSCAN8, GOPC, CHAMP1,
SPTAN1, PDCD6IP, GPR107, FAM168B, ZC3H7A, APAF1, MEF2A, FKTN, ZNF740, FUBP3, SECISBP2L, TASOR2, TSLIG3A, SETD5, STT3B, ACTR2, NR2C2, ZDHHC5, UBTD2, YWHAG, PATL1, WDR26, RABEP1, AFF4, UBE2E1,
ERLIN2, DPY19L3, FYCO1, URI1, BTBD1, PPP3R1, SYNJ1, ZBTB6, OSBP, PKN2, GTF3C4, UBFD1, FBXW2, TAB2, SP1, PALS1, MYSM1, ATMIN, DYNC1LI2, ECPAS, NFYA, MTX3, RBM26, RP11-192M23.1, CCNT1,
WAC, TNKS2, ITCH, BAZ2A, PAK2, ATP13A3, STX16, MAPK8, TRAM2, PRRC1, USO1, IKZF4, ARHGAP21, RYK, JADE3, KIF13A, RIPK1, BPNT2, MSL1, TMX3, RALGAPB, C21orf140, OCRL, IGF2R, LANCL1,
OTUD4, RAB3GAP1, ACIN1, PRDM10, HNRNPUL2, ATP2A2, SIPA1L1, ARF3, MED14, IPO7, SCARB2, CANX, CCNYL1, ARCN1, CASC3, SPAG9, TMEM263, MAP4, SNRNP48, HNRNPH3, G3BP2, HECTD2, SEC23IP, EIF4G3, RUFY3,
FAM199X, CDK13, ZNF318, ANKRD13A, KIF1B, ANXA6, DLST, QKI, SNX1, TAB3, TEAD1, MAPK6, NMT1, GLYR1, RCOR1, ENTPD7, ZNF510, ANKFY1, ZFR, PPP2R5E, LINC02693, BIRC2, DNAJC21, ZBTB33, ANKRD17,
SOS1, TOP2B, CCDC39, SELENOI, PPP2CB, HYCC1, OGA, TSLIG3B, DCAF17, MTNAP1, SCAF8, TNKS, GNB1, ZNF697, SLC38A2, SNX14, ANP32A, NF1, USP12, PAFAH1B1, IREB2, NSUN2, ANKRD52, USP7, UTP3,
AHCTF1, PHF10, EIF2AK2, RC3H2, LIG4, C2CD5, DENND5B, QRICH1, WNK1, KTN1, USP47, NT5C2, SEC24A, RPS6KC1, DIP2B, IDE, WWC2, RBSN, UBE2K, PPP4R3A, FRS2, CBX1, CDV3, SENP3, SKI,
CALD1, TRIP12, PIP5K1A, ZC3H7B, YTHDC1, RNF111, ATXN1L, NUP153, AHCYL1, ANKHD1-EIF4EBP3, GSK3B, KPNB1, KPNA3, UBQLN1, GTF2IP4, IBTK, CDC42BPB, TTL, YTHDC2, KHDRBS1, SMIM13, ZFYVE9, STAM2, RP4-657E11.10, TTC3,
ZMYND11, HDLBP, MCFD2, PRPF8, PTAR1, ZBTB26, MT-ND5, ZNF621, IL13RA1, TRIM44, SHTN1, PIK3C2A, CSDE1, ZNF326, LEMD3, ZNF592, SETD2, MORF4L1, YTHDF1, LSM14B, KDM2A, TP53BP1, COPA, CTR9, EFR3A,
TRAF3, RBM27, BRPF3, NOTCH2, SLAIN2, EIF2AK4, WDR11, FAM13B, PGM3, ENAH, DYNLL2, TLK2, CUL3, DYNC1H1, PICALM, NAA25, SMARCC1, TCF20, SRSF11, YLPM1, PRPS1P2, CELF1, BTAF1, OXSR1, ATP2B1,
ZNF561, TOMM70, CAPN7, CCNJ, AKAP11, SNRNP200, BTN2A3P, HNRNPA2B1, ZNF609, TAF4, FAF2, TDRD7, DLG1, CASD1, GOLGA1, DIAPH1, NACC1, TUT4, CCNT2, ABL1, SCAF11, TCAF1, FEM1B, ZNF217, MTOR
